G protein-coupled peptide receptor activity
Homo sapiens, miEAA, miRPathDB GO Molecular function mature

microRNAs (1):
hsa-miR-6873-3p
